Set: TG(15:0/20:4(8Z,11Z,14Z,17Z)/18:3(6Z,9Z,12Z))
Species: Homo sapiens
Database: Harmonizome dataset HMDB Metabolites of Enzymes
Link: http://www.hmdb.ca/metabolites/HMDB43700
Set type: metabolite
Association: protein-metabolite associations by manual literature curation
Measurement: association by literature curation

Genes (34):
- APOA1 (apolipoprotein A1)
- APOA4 (apolipoprotein A4)
- APOA5 (apolipoprotein A5)
- APOB (apolipoprotein B)
- APOC3 (apolipoprotein C3)
- APOE (apolipoprotein E)
- CD36 (CD36 molecule (CD36 blood group))
- CEL (carboxyl ester lipase)
- CES1 (carboxylesterase 1)
- CETP (cholesteryl ester transfer protein)
- CPT1A (carnitine palmitoyltransferase 1A)
- CPT1B (carnitine palmitoyltransferase 1B)
- CPT2 (carnitine palmitoyltransferase 2)
- DGAT1 (diacylglycerol O-acyltransferase 1)
- DGAT2 (diacylglycerol O-acyltransferase 2)
- LIPA (lipase A, lysosomal acid type)
- LIPC (lipase C, hepatic type)
- LIPE (lipase E, hormone sensitive type)
- LIPF (lipase F, gastric type)
- LIPG (lipase G, endothelial type)
- LPL (lipoprotein lipase)
- MGLL (monoglyceride lipase)
- MOGAT1 (monoacylglycerol O-acyltransferase 1)
- MOGAT2 (monoacylglycerol O-acyltransferase 2)
- MOGAT3 (monoacylglycerol O-acyltransferase 3)
- MTTP (microsomal triglyceride transfer protein)
- P4HB (prolyl 4-hydroxylase subunit beta)
- PLB1 (phospholipase B1)
- PNLIP (pancreatic lipase)
- PNLIPRP1 (pancreatic lipase related protein 1)
- PNLIPRP2 (pancreatic lipase related protein 2 (gene/pseudogene))
- PNPLA3 (patatin like domain 3, 1-acylglycerol-3-phosphate O-acyltransferase)
- PNPLA4 (patatin like domain 4, phospholipase and triacylglycerol lipase)
- SLC27A1 (solute carrier family 27 member 1)
